TMEM132B (Homo sapiens): relations recorded in curated interaction databases

TMEM132B interacts with RNF123 (BioGRID) [PMID 29676528].